regulation of cell-matrix adhesion (GO:0001952)
Drosophila melanogaster, FlyEnrichr library GO Biological Process GeneRIF Predicted zscore

Set type: genes predicted for the term from their co-expression with genes already linked to it

Genes (17):
RtGEF, mys, Cyfip, Pak3, Myo31DF, Rme-8, Map205, ken, RasGAP1, Mi-2, Rok, cnk, Tak1, RhoGEF2, Src42A, Polr2A, kug
